Organism: Mus musculus
Source: miEAA, miRWalk GO mature

microRNAs (27):
mmu-miR-34b-5p, mmu-miR-195a-5p, mmu-miR-199a-5p, mmu-miR-20a-5p, mmu-miR-294-3p, mmu-miR-106b-5p, mmu-miR-291b-3p, mmu-miR-93-5p, mmu-miR-301b-3p, mmu-miR-449a-5p, mmu-miR-295-3p, mmu-miR-302d-3p, mmu-miR-7b-5p, mmu-miR-15a-5p, mmu-miR-9-5p, mmu-miR-124-3p, mmu-miR-340-5p, mmu-miR-17-5p, mmu-miR-19b-3p, mmu-miR-141-3p, mmu-miR-291a-3p, mmu-miR-34a-5p, mmu-miR-324-3p, mmu-miR-29b-3p, mmu-miR-425-5p,
mmu-miR-200b-3p, mmu-miR-200c-3p

microRNA set: GO0071479 cellular response to ionizing radiation
